Organism: Rattus norvegicus
Source: Gene Ontology annotations
Aspect: molecular function
Evidence codes: IEA electronic annotation; ISS sequence or structural similarity

Genes annotated directly (1):
- Tyw2 (tRNA wybutosine-synthesizing protein 2): enables, IEA; ISS

GO term: tRNA 4-demethylwyosine alpha-amino-alpha-carboxypropyltransferase activity
Catalysis of the reaction: S-adenosyl-L-methionine + 4-demethylwyosine37 in tRNAPhe = 5'-S-methyl-5'-thioadenosine + H+ + 7-[(3S)-3-amino-3-carboxypropyl]-4-demethylwyosine37 in tRNAPhe.
Identifier: GO:0102522
Parent terms: is a transferase activity, transferring alkyl or aryl (other than methyl) groups; is a catalytic activity, acting on a tRNA
